# vesicle-mediated transport

Organism: Rattus norvegicus
Source: Gene Ontology annotations
Aspect: biological process
Further genes annotated only to more specific terms: 815
Evidence codes: IBA biological aspect of ancestor; IDA direct assay; IEA electronic annotation; IEP expression pattern; IGI genetic interaction; IMP mutant phenotype; ISO sequence orthology; ISS sequence or structural similarity; NAS non-traceable author statement; TAS traceable author statement

A cellular transport process in which transported substances are moved in membrane-bounded vesicles; transported substances are enclosed in the vesicle lumen or located in the vesicle membrane. The process begins with a step that directs a substance to the forming vesicle, and includes vesicle budding and coating. Vesicles are then targeted to, and fuse with, an acceptor membrane.

Genes annotated directly (40):
- Jagn1 (jagunal vesicle mediated transporter 1): involved in, ISS; IBA; IEA; ISO
- Stx6 (syntaxin 6): involved in, IDA PMID:8663448; IEA
- Rab14 (RAB14, member RAS oncogene family): involved in, NAS PMID:15004230
- Vamp7 (vesicle-associated membrane protein 7): involved in, IDA PMID:15133481; IEA; ISO
- Gosr2 (golgi SNAP receptor complex member 2): acts upstream of or within, ISO | involved in, IEA
- Chml (CHM like Rab escort protein): involved in, IBA; IEA
- Zfyve27 (zinc finger FYVE-type containing 27): involved in, IEA; ISS; IBA; ISO
- Nsf (N-ethylmaleimide sensitive factor, vesicle fusing ATPase): involved in, IMP PMID:11245593
- Vamp2 (vesicle-associated membrane protein 2): involved in, IMP PMID:11245593; IEA
- Vps33a (VPS33A core subunit of CORVET and HOPS complexes): acts upstream of or within, ISO | involved in, IEA; IBA
- Syt13 (synaptotagmin 13): acts upstream of or within, ISO | involved in, IBA
- Rab5a (RAB5A, member RAS oncogene family): involved in, NAS PMID:11795483
- Rab26 (RAB26, member RAS oncogene family): involved in, TAS PMID:7864900
- Picalm (phosphatidylinositol binding clathrin assembly protein): involved in, IMP PMID:18842885
- Vamp3 (vesicle-associated membrane protein 3): involved in, IEA; ISS; ISO
- Rab5al1 (Rab5a, member RAS oncogene family-like 1): involved in, NAS PMID:11795483
- Stx7 (syntaxin 7): involved in, IDA PMID:15133481; IEA
- Arf1 (ARF GTPase 1): acts upstream of or within, ISO | involved in, IBA
- Tmed2 (transmembrane p24 trafficking protein 2): involved in, NAS PMID:8663407
- Stx8 (syntaxin 8): involved in, IDA PMID:15133481
- Bloc1s5 (biogenesis of lysosomal organelles complex 1 subunit 5): acts upstream of or within, ISO | involved in, IBA
- Ap1s2 (adaptor related protein complex 1 subunit sigma 2): acts upstream of or within, ISO | involved in, IEA; IBA
- Chp1 (calcineurin-like EF-hand protein 1): involved in, IDA PMID:8626580
- Tmed10 (transmembrane p24 trafficking protein 10): involved in, NAS PMID:8663407
- Ykt6 (YKT6 vesicular SNARE protein): involved in, IEA; ISO; ISS PMID:9211930
- Sec22b (SEC22 homolog B, vesicle trafficking protein): acts upstream of or within, ISO | involved in, IEA
- Snap23 (synaptosome associated protein 23): involved in, IMP PMID:11245593
- Stxbp1 (syntaxin binding protein 1): involved in, IGI with Sytl4, Apba1, Apba2 PMID:15563604; IEA
- Vamp1 (vesicle-associated membrane protein 1): involved in, TAS PMID:9358054; IEA
- Rab38 (RAB38, member RAS oncogene family): involved in, NAS PMID:11337364; IEA
- Ahi1 (Abelson helper integration site 1): acts upstream of or within, ISO | involved in, ISS; ISO
- Mapk8ip3 (mitogen-activated protein kinase 8 interacting protein 3): involved in, IBA; ISO
- Vps33b (VPS33B, late endosome and lysosome associated): acts upstream of or within, ISO | involved in, NAS PMID:8996080; IEA; IBA
- Vamp8 (vesicle-associated membrane protein 8): involved in, IDA PMID:15133481; IEA
- Gdi2 (GDP dissociation inhibitor 2): involved in, IEP PMID:8188702; IBA
- Syt1 (synaptotagmin 1): involved in, IDA PMID:14715137; IBA
- Stx1b (syntaxin 1B): involved in, IMP PMID:11245593; IEA
- Mlc1 (modulator of VRAC current 1): involved in, IDA PMID:19931615
- Rab44 (RAB44, member RAS oncogene family): involved in, IBA; IEA
- Rabac1 (Rab acceptor 1): involved in, NAS PMID:9341137

Genes annotated directly: involved in, IEA (128):
AABR07071244.1 Ackr4 Ap1b1 Ap1g1 Ap1g2 Ap1m1 Ap1m2 Ap1s1 Ap1s3 Ap2a1 Ap2a2 Ap2b1 Ap2m1 Ap3b1 Ap3b2 Ap3d1 Ap3m1 Ap3m2 Ap3s2 Ap4b1 Ap4e1 Ap4m1 Apobr Bet1 Cd163
Cd320 Cd6 Cln3 Clta Cltb Cltc Cnih1 Cnih2 Cnih3 Cnih4 Colec12 Copa Copb1 Copb2 Copg1 Copg2 Copz1 Dmbt1l1 Dnm2 Endou Enpp1 Enpp2 Fkbp11 Fuz Gabarapl1
Gapvd1 Gga1 Gga2 Gga3 Golt1a Golt1b Hps1 Hps4 Ildr1 Ilrun Intu Lrp10 Lrp1b Lrp3 Lrp6 Lrp8 Megf10 Megf6 Mon1a Mon1b Nbr1 Ndufa7 Olr1 Prg4 Rab29
Rab32 Rabgef1 Rin1 Rin2 Rin3 Rinl Scara5 Scarf1 Scarf2 Scart1 Scfd1 Scfd2 Sft2d1 Sft2d2 Sft2d3 Snx17 Ssc4d Ssc5d Stab1 Stbd1 Stx11 Stx12 Stx16 Stx17 Stx19
Stx1a Stx2 Stx3 Stx4 Stx5 Stxbp2 Stxbp3 Tbc1d20 Tgfbrap1 Timd2 Trappc1 Trappc2l Trappc4 Uso1 Uvrag Vamp4 Vamp5 Vamp9 Vps11 Vps18 Vps39 Vps53 Vps9d1 Vti1a Vti1b
Vtn Yipf1 Yipf2

Genes annotated directly: involved in, ISS; ISO (6):
Myo5a Kif5a Rabep1 Popdc1 Rab10 Kxd1

Genes annotated directly: acts upstream of or within, ISO (9):
Borcs7, Gsn, Kif17, Mapk8ip1, Rab27a, Sar1a, Septin7, Tulp1, Wdr72

Genes annotated directly: involved in, IBA (61):
- Iqsec2 (IQ motif and Sec7 domain ArfGEF 2)
- Trim23 (tripartite motif-containing 23)
- Arl4d (ARF like GTPase 4D)
- Syt7 (synaptotagmin 7)
- Syt17 (synaptotagmin 17)
- Syt11 (synaptotagmin 11)
- Kif1c (kinesin family member 1C)
- Psd2 (pleckstrin and Sec7 domain containing 2)
- Iqsec3 (IQ motif and Sec7 domain ArfGEF 3)
- Rab4a (RAB4A, member RAS oncogene family)
- Psd (pleckstrin and Sec7 domain containing)
- Arf6 (ARF GTPase 6)
- Rab42 (RAB42, member RAS oncogene family)
- Cyth1 (cytohesin 1)
- Arf3 (ARF GTPase 3)
- Arl1 (ARF like GTPase 1)
- Cacfd1 (calcium channel flower domain containing 1)
- Iqsec1 (IQ motif and Sec7 domain ArfGEF 1)
- Necap1 (NECAP endocytosis associated 1)
- Psd4 (pleckstrin and Sec7 domain containing 4)
- Syt2 (synaptotagmin 2)
- Kif1b (kinesin family member 1B)
- Arfgef3 (ARFGEF family member 3)
- Spag9 (sperm associated antigen 9)
- Arl5a (ARF like GTPase 5A)
- Fbxo8 (F-box protein 8)
- Arf2 (ADP-ribosylation factor 2)
- Cyth3 (cytohesin 3)
- Syt12 (synaptotagmin 12)
- Rab2a (RAB2A, member RAS oncogene family)
- Syt5 (synaptotagmin 5)
- Chm (CHM Rab escort protein)
- Rab4b (RAB4B, member RAS oncogene family)
- Arl5c (ARF like GTPase 5C)
- Gdi1 (GDP dissociation inhibitor 1)
- Arl5b (ARF like GTPase 5B)
- Syt8 (synaptotagmin 8)
- Cyth2 (cytohesin 2)
- Syt9 (synaptotagmin 9)
- Rab5c (RAB5C, member RAS oncogene family)
- Syt6 (synaptotagmin 6)
- Kif1a (kinesin family member 1A)
- Arf4 (ARF GTPase 4)
- Tsg101 (tumor susceptibility 101)
- Necap2 (NECAP endocytosis associated 2)
- Arl4a (ARF like GTPase 4A)
- Syt4 (synaptotagmin 4)
- Arl14 (ARF like GTPase 14)
- Syt3 (synaptotagmin 3)
- Cracr2a (calcium release activated channel regulator 2A)
- Rab39a (RAB39A, member RAS oncogene family)
- Syt15 (synaptotagmin 15)
- Arfgef1 (ARF guanine nucleotide exchange factor 1)
- Arf5 (ARF GTPase 5)
- Uevld (UEV and lactate/malate dehydrogenase domains)
- Syt10 (synaptotagmin 10)
- Arl11 (ARF like GTPase 11)
- Cyth4 (cytohesin 4)
- Arl6 (ARF like GTPase 6)
- Rasef (RAS and EF hand domain containing)
- Psd3 (pleckstrin and Sec7 domain containing 3)

Genes annotated directly: involved in, IEA; ISO (9):
- Chmp1a (charged multivesicular body protein 1A)
- Fmn2 (formin 2)
- Rab11a (RAB11a, member RAS oncogene family)
- Spire1 (spire-type actin nucleation factor 1)
- Spire2 (spire-type actin nucleation factor 2)
- Sptbn2 (spectrin, beta, non-erythrocytic 2)
- Tbc1d23 (TBC1 domain family, member 23)
- Vps13b (vacuolar protein sorting 13 homolog B)
- Vps41 (VPS41 subunit of HOPS complex)

Genes annotated directly: involved in, IEA; IBA (5):
- Ap2s1 (adaptor related protein complex 2 subunit sigma 1)
- Ap3s1 (adaptor related protein complex 3 subunit sigma 1)
- Ccz1 (CCZ1 vacuolar protein trafficking and biogenesis associated)
- ENSRNOG00000062839
- Vps45 (vacuolar protein sorting 45 homolog)

Genes annotated directly: involved in, ISO (10):
- Kif3b (kinesin family member 3B)
- Sytl1 (synaptotagmin-like 1)
- Prickle1 (prickle planar cell polarity protein 1)
- Tbc1d8b (TBC1 domain family member 8B)
- Nme4 (NME/NM23 nucleoside diphosphate kinase 4)
- Rab11fip3 (RAB11 family interacting protein 3)
- Tbc1d4 (TBC1 domain family, member 4)
- Vps4a (vacuolar protein sorting 4 homolog A)
- Myo5b (myosin Vb)
- Vps54 (VPS54 subunit of GARP complex)

Identifier: GO:0016192
Synonyms: vesicle transport; vesicular transport
Parent terms: is a transport; is a cellular process
Child terms with annotated genes: exocytosis (205); receptor-mediated endocytosis (181); vesicle budding from membrane (68); vesicle fusion (103); endosome to lysosome transport (58); endosomal transport (274); vesicle cargo loading (18); SNARE complex disassembly (4); retrograde transport, plasma membrane to Golgi (2); transcytosis (26); late endosome to vacuole transport (18); Golgi vesicle transport (279); plasma membrane to endosome transport (12); multivesicular body sorting pathway (38); vesicle uncoating (9); caveolin-mediated endocytosis (6); vesicle-mediated cholesterol transport (8); lysosome to ER cholesterol transport (7); vesicle-mediated transport to the plasma membrane (159); neurotransmitter receptor transport postsynaptic membrane to endosome (2); vesicle-mediated transport in synapse (175); mitochondrion-derived vesicle mediated transport (3); vesicle-mediated intercellular transport (3)
